# pyruvate metabolic process (GO:0006090)

Organism: Danio rerio
Source: FishEnrichr library GO Biological Process 2018
Set type: genes annotated to a Gene Ontology biological process

Genes (21):
- hkdc1 (hexokinase domain containing 1)
- pck2 (phosphoenolpyruvate carboxykinase 2 (mitochondrial))
- tpi1a (triosephosphate isomerase 1a)
- me3 (malic enzyme 3, NADP(+)-dependent, mitochondrial)
- pck1 (phosphoenolpyruvate carboxykinase 1 (soluble))
- gck (glucokinase (hexokinase 4))
- LOC101882012
- gapdhs (glyceraldehyde-3-phosphate dehydrogenase, spermatogenic)
- dlat (dihydrolipoamide S-acetyltransferase (E2 component of pyruvate dehydrogenase complex))
- pkmb (pyruvate kinase M1/2b)
- gpib (glucose-6-phosphate isomerase b)
- pgk1 (phosphoglycerate kinase 1)
- tpi1b (triosephosphate isomerase 1b)
- hk2 (hexokinase 2)
- me2 (malic enzyme 2, NAD(+)-dependent, mitochondrial)
- pkma (pyruvate kinase M1/2a)
- me1 (malic enzyme 1, NADP(+)-dependent, cytosolic)
- gpia (glucose-6-phosphate isomerase a)
- gapdh (glyceraldehyde-3-phosphate dehydrogenase)
- agxtb (alanine--glyoxylate aminotransferase b)
- hk1 (hexokinase 1)
